Organism: Drosophila melanogaster
Source: Alliance of Genome Resources disease annotations
Evidence codes: IEA electronic annotation

Associated genes (2):
- GC1 (Glutamate Carrier 1): implicated via orthology, IEA based on SLC25A22 (Hsa)
- GC2 (Glutamate Carrier 2): implicated via orthology, IEA based on SLC25A22 (Hsa)

Disease: developmental and epileptic encephalopathy 3
A developmental and epileptic encephalopathy characterized by onset in the first months of life of erratic, typically myoclonic, refractory seizures that has material basis in homozygous or compound heterozygous mutation in the SLC25A22 gene on chromosome 11p15.
Identifier: DOID:0080440
Synonyms: DEE3; early infantile epileptic encephalopathy 3; EIEE3; neonatal myoclonic epilepsy with suppression-burst pattern; SLC25A22-RELATED DISORDER
Parent terms: is a early infantile epileptic encephalopathy; is a autosomal recessive disease; is a developmental and epileptic encephalopathy; is a early myoclonic encephalopathy
